PMC4388387-pone.0122333.s005.xlsx-178 WTG down-Herbst Et Al 2014 1
Homo sapiens, Enrichr library Rummagene signatures

Study: PMC4388387
Set type: gene sets mined from supplementary tables of open-access papers
Resource: https://rummagene.com/

Labelled down (278):
G6PD, SMAD3, ST6GALNAC2, SLC48A1, CHKA, SGK2, DAPK2, H2BC5, SLC52A3, CSRP1, NUCB1, CYP4F3, AFAP1L2, LPCAT4, UPK3B, APH1B, JARID2, MYD88, P3H2, ARL2BP, LPCAT3, ABCC5, PPL, ABHD17C, DNASE1,
NECTIN4, TANC2, EXOC2, NIPA1, GRHL3, LMBRD1, TWSG1, SLK, FGD4, SULT2B1, DAPK1, GOLM1, TRIM16L, OAS2, ZC3HAV1, APOBEC3F, ATP1B3, SCRN1, GPATCH2, GCLM, ADRB2, KCNK6, NFKBIA, CHST3, CLU,
ATP2A3, ST6GALNAC4, TSPAN2, TMOD3, LPAR1, TUFT1, CYP1B1, LY6G6C, APOBEC3G, MB, MYH10, GRHL1, SUSD6, RCAN3, HACD2, DDR1, MIER3, ZDHHC20, UBXN2A, TACSTD2, CKB, VAMP5, FGFBP1, ANKIB1, HDAC9,
CDX2, REPS2, RBP4, ZDHHC13, NIPAL3, BLVRA, COPA, KIAA0319, CDS2, GLTP, TLCD2, AAK1, PCSK9, MBOAT2, SCD, MYH14, IFNLR1, GRAMD4, CXCL11, NAP1L5, TJP1, RHOBTB3, SKIL, WSB1, MX1,
SEMA4B, B4GALNT3, WNT5A, MAPRE3, CSNK1A1, RAPGEFL1, KCNK1, DENND10P1, FOXP4, WWC1, FBXO32, KRT4, MINK1, OVOL1, PSCA, SLC2A1, TMCC3, ST3GAL5, PLA2G2A, SNX13, RETSAT, STOM, TMEM54, OCLN, CXCL16,
DHCR24, ABCG1, SIPA1L3, ZNF185, JAK2, DYRK2, SLC44A2, TMEM37, CALML4, KIF16B, SMIM5, TAOK3, TDP2, CYBRD1, ZDHHC7, EPB41L2, ANG, ELOVL6, SOCS2, TNFAIP8, PHLDB3, PRKAR2B, SCEL, PRSS35, CNNM4,
SASH1, CERK, TMPRSS4, SLC35E1, CABLES1, SCNN1G, SH3PXD2A, ARHGAP30, PWWP2B, SPINK5, RAB21, GAN, PDE5A, GDPD3, DENND10, HOOK3, TMEM127, RFFL, DSTN, TC2N, TNFRSF21, SLC51B, SGCB, SECTM1, RASSF6,
NPC1, CASZ1, BSG, FOXN1, VIPAS39, CMPK2, ERBB2, CERT1, ZFYVE21, H1-2, IKZF2, PLEKHF2, PAGR1, ZFAND5, DNM2, TRIM16, SDR16C5, GPA33, RHBDL2, NPEPPS, UBE2W, PLEKHG4, APOBEC3H, MAN2A1, SMURF1,
MUC20, SSPN, IGSF9, MX2, TBL1XR1, EID3, CGN, VDAC1, CCNJL, ZCCHC2, METRNL, PHTF2, BPNT2, GAB1, GLUL, CDC50B, GPR37, NECTIN3, CCL5, QSOX1, BRAF, KPNA3, FA2H, ALDH6A1, PCK1,
SYT17, RALB, SERTAD3, ARPC1A, WNT4, CD274, RAPGEF2, NAPA, DNAJB2, DOP1B, COBL, NHSL3, DDAH2, GNAS, PSAPL1, INSIG1, TSPAN15, ARHGAP17, IFITM3, HMGCS1, MPND, RHOV, APOBEC3B, DISP2, FEM1C,
EPN3, ACTR2, RNASE4, RIOK3, STON2, KCTD5, ST3GAL4, FOXO3, IFITM1, SLC4A11, HK2, TMPRSS2, APOBEC3D, SYK, GNA14, DAPP1, CXCL10, FAM161B, CAB39, MICAL2, ZC3H12C, RALGPS2, VGLL3, MSMO1, BMP2,
PARM1, TMEM141, TMEM221
